TUBA1A (Homo sapiens): relations recorded in curated interaction databases (part 2 of 2)

TUBA1A interacts with NINL (BioGRID) [PMID 26485645]; NME2 (IntAct) [PMID 27291054]; NME3 (IntAct/BioGRID) [PMID 29568061, 33961781]; NMRAL1 (BioGRID) [PMID 33961781]; NOP56 (BioGRID) [PMID 12777385]; NPAS1 (BioGRID) [PMID 33961781]; NPM1 (IntAct) [PMID 15047060, 27291054]; NPTN (BioGRID) [PMID 33961781]; NR2C2 (BioGRID) [PMID 30463901]; NR4A1 (BioGRID) [PMID 33087562]; NSUN5P1 (BioGRID) [PMID 33961781]; NTPCR (IntAct/BioGRID) [PMID 29568061]; NTRK1 (BioGRID) [PMID 25921289]; NUBP2 (BioGRID) [PMID 33961781]; NUDC (BioGRID) [PMID 34079125]; NUDT3 (IntAct/BioGRID) [PMID 21900206]; NUP205 (IntAct/BioGRID) [PMID 29568061]; NUP210P1 (BioGRID) [PMID 33961781]; NUP43 (BioGRID) [PMID 26912792]; NUP93 (IntAct/BioGRID) [PMID 29568061]; NXNL2 (BioGRID) [PMID 33961781]; NXPH3 (IntAct/BioGRID) [PMID 26186194, 28514442, 33961781]; OBSCN (BioGRID) [PMID 33961781]; OFD1 (IntAct/BioGRID) [PMID 26638075]; OGT (BioGRID) [PMID 32994395].
TUBA1A interacts with OPALIN (BioGRID) [PMID 33961781]; ORC4 (IntAct) [PMID 27291054]; OSTM1 (BioGRID) [PMID 33961781]; OTUD4 (IntAct/BioGRID) [PMID 19615732]; OTULIN (BioGRID) [PMID 37589075]; P2RY8 (BioGRID) [PMID 33961781]; PABPC1 (IntAct) [PMID 27291054]; PACRG (BioGRID) [PMID 14532270]; PAFAH1B1 (BioGRID/HPRD) [PMID 9384577]; PAK1 (IntAct/BioGRID) [PMID 31980649]; PAN2 (BioGRID) [PMID 23398456]; PDCD5 (IntAct/BioGRID) [PMID 29568061]; PDCD6IP (BioGRID) [PMID 12771190]; PDCL3 (IntAct/BioGRID) [PMID 29568061]; PDRG1 (BioGRID) [PMID 34079125]; PELI3 (BioGRID) [PMID 33961781]; PEX14 (IntAct/BioGRID) [PMID 21525035]; PFDN1 (IntAct/BioGRID) [PMID 14634002, 29568061]; PFDN2 (IntAct/BioGRID) [PMID 27291054, 29568061, 34079125]; PFDN4 (IntAct/BioGRID) [PMID 29568061]; PFDN5 (IntAct/BioGRID) [PMID 27291054, 29568061, 34079125]; PFDN6 (IntAct/BioGRID) [PMID 29568061, 34079125]; PFKL (IntAct/BioGRID) [PMID 29568061]; PFKM (IntAct/BioGRID) [PMID 29568061]; PFKP (IntAct/BioGRID) [PMID 29568061].
TUBA1A interacts with PFN3 (BioGRID) [PMID 33961781]; PGAM5 (IntAct/BioGRID) [PMID 29568061]; PGK1 (BioGRID) [PMID 11444863]; PHB1 (IntAct) [PMID 15047060]; PHLPP1 (BioGRID) [PMID 33397691]; PI4KA (IntAct) [PMID 27291054]; PINK1 (BioGRID) [PMID 21151955]; PKN1 (BioGRID) [PMID 12716939]; PKN3 (IntAct) [PMID 27291054]; PLA2G7 (HPRD) [PMID 9384577]; PLAUR (BioGRID) [PMID 26186194]; PLEC (IntAct) [PMID 27291054]; PLEKHA4 (BioGRID) [PMID 31091453]; PLEKHG7 (BioGRID) [PMID 33961781]; PLK1 (BioGRID) [PMID 10191277]; POC1B (BioGRID) [PMID 32060285]; POLR1D (BioGRID) [PMID 33961781]; POTEE (IntAct) [PMID 27291054]; POTEF (IntAct) [PMID 27291054]; POU5F1 (BioGRID) [PMID 21151833, 26687479]; PPARD (BioGRID) [PMID 33961781]; PPID (BioGRID) [PMID 21146485]; PPM1M (BioGRID) [PMID 33961781]; PPP1CA (IntAct) [PMID 27291054]; PPP1CB (IntAct) [PMID 27291054].
TUBA1A interacts with PPP4R1 (BioGRID) [PMID 34079125]; PPP4R1L (BioGRID) [PMID 33961781]; PRDX1 (IntAct) [PMID 27291054]; PRDX2 (BioGRID) [PMID 33961781]; PRG2 (BioGRID) [PMID 26186194]; PRKAA1 (BioGRID) [PMID 16306228]; PRKAB2 (IntAct) [PMID 24625528]; PRKAG3 (BioGRID) [PMID 33961781]; PRKCSH (BioGRID) [PMID 26186194]; PRKN (BioGRID) [PMID 16714300, 32929329, 35256949, 35509820]; PRMT1 (BioGRID/HPRD) [PMID 14583623, 35831314]; PRMT5 (BioGRID/HPRD) [PMID 14583623, 35831314]; PRMT6 (BioGRID) [PMID 33961781]; PRSS22 (BioGRID) [PMID 33961781]; PRSS50 (BioGRID) [PMID 33961781]; PRTN3 (BioGRID) [PMID 33961781]; PSMB6 (IntAct/BioGRID) [PMID 29568061]; PSMD1 (BioGRID) [PMID 22939629]; PSMD14 (BioGRID) [PMID 30745168]; PTBP3 (IntAct) [PMID 22575643]; PTGES3L-AARSD1 (IntAct/BioGRID) [PMID 25036637]; PTH2R (BioGRID) [PMID 33961781]; PTK2 (BioGRID) [PMID 34079125]; PTPA (BioGRID) [PMID 19698782]; PTPN13 (IntAct) [PMID 27291054].
TUBA1A interacts with PUDP (BioGRID) [PMID 33961781]; PXN (BIND) [PMID 15163412]; QKI (BioGRID) [PMID 33961781]; RAB13 (IntAct/BioGRID) [PMID 29568061]; RAB21 (IntAct/BioGRID) [PMID 29568061]; RAB8B (BioGRID) [PMID 12639940]; RACK1 (IntAct) [PMID 15047060]; RAD21 (IntAct/BioGRID) [PMID 29568061]; RAD51 (BioGRID) [PMID 28613254]; RAD52 (BioGRID) [PMID 19338310]; RALGAPB (IntAct) [PMID 24814574]; RAMP3 (BioGRID) [PMID 33961781]; RAN (IntAct) [PMID 15047060]; RBBP4 (BioGRID) [PMID 35831314]; RBBP5 (BioGRID) [PMID 12482968]; RBFOX2 (IntAct/BioGRID) [PMID 29568061]; RBM39 (BioGRID) [PMID 28302793]; RBMX (IntAct) [PMID 27291054]; RC3H1 (BioGRID) [PMID 30209976]; RC3H2 (BioGRID) [PMID 30209976]; RCCD1 (IntAct/BioGRID) [PMID 28514442, 33961781]; RECQL4 (BioGRID) [PMID 29229926]; RELA (IntAct) [PMID 14743216]; RFPL2 (BioGRID) [PMID 33961781]; RHBDD1 (BioGRID) [PMID 26300397].
TUBA1A interacts with RHOC (IntAct/BioGRID) [PMID 29568061]; RHOF (BioGRID) [PMID 33961781]; RHOG (IntAct/BioGRID) [PMID 29568061]; RICTOR (IntAct/BioGRID) [PMID 17461779]; RIOK1 (BioGRID) [PMID 21081503]; RNF123 (BioGRID) [PMID 29676528]; RNF8 (BioGRID) [PMID 35831895]; RPGR (IntAct/BioGRID) [PMID 26638075]; RPL11 (IntAct) [PMID 15047060]; RPL18 (IntAct) [PMID 15047060]; RPL22 (IntAct) [PMID 15047060]; RPL5 (BioGRID) [PMID 22939629]; RPL7 (IntAct) [PMID 15047060]; RPL7A (IntAct) [PMID 15047060]; RPLP0 (IntAct) [PMID 15047060]; RPLP0P6 (BioGRID) [PMID 22939629]; RPLP1 (IntAct) [PMID 15047060]; RPS10 (IntAct) [PMID 15047060]; RPS12 (IntAct) [PMID 15047060]; RPS13 (IntAct) [PMID 15047060]; RPS18 (IntAct) [PMID 15047060]; RPS19 (IntAct) [PMID 15047060]; RPS24 (IntAct) [PMID 15047060]; RPS27 (IntAct/BioGRID) [PMID 28514442, 29568061, 33961781]; RPS27L (IntAct/BioGRID) [PMID 29568061].
TUBA1A interacts with RPS3 (IntAct) [PMID 27291054]; RPS3A (IntAct/BioGRID) [PMID 15047060, 34079125]; RPS4X (IntAct) [PMID 15047060]; RPS7 (IntAct) [PMID 15047060]; RPS8 (IntAct) [PMID 15047060]; RPS9 (IntAct) [PMID 15047060, 17461779]; RPSA (IntAct) [PMID 15047060]; RPTOR (BioGRID) [PMID 25940091]; RUFY1 (BioGRID) [PMID 23144738]; RUVBL1 (IntAct/BioGRID) [PMID 20371770, 25437307, 27291054]; RUVBL2 (IntAct) [PMID 27291054]; S100A8 (BioGRID) [PMID 15331440]; S100A9 (BioGRID) [PMID 15331440]; SCGB2A2 (BioGRID) [PMID 33961781]; SCO2 (IntAct/BioGRID) [PMID 29568061]; SCPEP1 (BioGRID) [PMID 22863883]; SCRIB (IntAct) [PMID 27291054]; SDC3 (BioGRID/HPRD) [PMID 9553134]; SDF2 (BioGRID) [PMID 33961781]; SEC16A (IntAct/BioGRID) [PMID 29568061]; SERPINB11 (BioGRID) [PMID 26186194]; SERPINH1 (IntAct/BioGRID) [PMID 29568061]; SF3B3 (IntAct/BioGRID) [PMID 27291054, 33961781]; SFXN4 (IntAct/BioGRID) [PMID 29568061]; SH2D3A (BioGRID) [PMID 33961781].
TUBA1A interacts with SHC1 (BioGRID) [PMID 19380743]; SHISAL1 (BioGRID) [PMID 33961781]; SHROOM3 (BioGRID) [PMID 34079125]; SIAH1 (HPRD) [PMID 11146551]; SIMC1 (IntAct) [PMID 27291054]; SIRT6 (BioGRID) [PMID 24169447]; SKA3 (BioGRID) [PMID 33106477]; SKI (BioGRID) [PMID 25670202]; SLAIN1 (IntAct) [PMID 27291054]; SLAIN2 (IntAct) [PMID 27291054]; SLC15A3 (BioGRID) [PMID 30833792]; SLC16A1 (IntAct/BioGRID) [PMID 29568061]; SLC1A1 (BioGRID) [PMID 33961781]; SLC25A1 (IntAct/BioGRID) [PMID 29568061]; SLC25A10 (IntAct/BioGRID) [PMID 29568061, 33961781]; SLC25A11 (IntAct/BioGRID) [PMID 29568061]; SLC25A13 (IntAct/BioGRID) [PMID 29568061]; SLC25A22 (IntAct/BioGRID) [PMID 29568061]; SLC25A3 (IntAct/BioGRID) [PMID 29568061]; SLC25A48 (BioGRID) [PMID 33961781]; SLC25A5 (IntAct/BioGRID) [PMID 27291054, 29568061]; SLC25A6 (IntAct/BioGRID) [PMID 29568061]; SLC38A1 (IntAct) [PMID 25561175]; SLURP1 (BioGRID) [PMID 33961781]; SMC1A (IntAct/BioGRID) [PMID 29568061].
TUBA1A interacts with SMC2 (IntAct/BioGRID) [PMID 27291054, 29568061]; SMC3 (IntAct/BioGRID) [PMID 29568061]; SMC4 (IntAct) [PMID 27291054]; SMG1 (BioGRID) [PMID 20371770]; SMN1 (IntAct/BioGRID) [PMID 21900206]; SMN2 (IntAct/BioGRID) [PMID 21900206]; SMURF1 (BioGRID) [PMID 23184937]; SNAI1 (BioGRID) [PMID 29331416]; SNCA (BioGRID/HPRD) [PMID 11687285, 36634849]; SNX21 (IntAct/BioGRID) [PMID 28514442, 33961781]; SOCS6 (BioGRID/HPRD) [PMID 12052866]; SOCS7 (HPRD) [PMID 12052866]; SOHLH1 (BioGRID) [PMID 33961781]; SOX2 (IntAct/BioGRID) [PMID 23667531]; SP1 (IntAct/BioGRID) [PMID 29568061]; SPART (BioGRID/HPRD) [PMID 16945107]; SPATA46 (BioGRID) [PMID 33961781]; SPCS3 (BioGRID) [PMID 33961781]; SPTBN2 (IntAct) [PMID 27291054]; SQSTM1 (BioGRID) [PMID 22565157]; SRPRA (IntAct/BioGRID) [PMID 29568061]; SRSF1 (IntAct) [PMID 27291054]; SSR1 (IntAct/BioGRID) [PMID 29568061]; SSR2 (BioGRID) [PMID 33961781]; SSRP1 (IntAct) [PMID 15047060].
TUBA1A interacts with SSX2IP (IntAct/BioGRID) [PMID 26638075]; STARD13 (BioGRID) [PMID 14697242]; STAU1 (IntAct/BioGRID) [PMID 15121898, 15303970, 23125841]; STIP1 (IntAct) [PMID 27291054]; STK11 (IntAct/BioGRID) [PMID 25640309]; STK16 (BioGRID) [PMID 33961781]; STPG3 (BioGRID) [PMID 33961781]; STRAP (IntAct) [PMID 27291054]; STUB1 (IntAct) [PMID 27291054]; SUGT1 (BioGRID) [PMID 32514048]; SULT1C4 (BioGRID) [PMID 33961781]; SUMF2 (BioGRID) [PMID 33961781]; SYK (BioGRID/HPRD) [PMID 10862713]; SYTL4 (BioGRID) [PMID 33042263]; TACC1 (IntAct) [PMID 27291054]; TACC2 (IntAct) [PMID 27291054]; TACC3 (IntAct) [PMID 27291054]; TAGLN (IntAct) [PMID 32774160]; TAOK2 (BioGRID) [PMID 12639963]; TBC1D3 (BioGRID) [PMID 24714105]; TBCB (BioGRID) [PMID 18199681, 35831314]; TBCD (BioGRID) [PMID 35831314]; TCP1 (IntAct/BioGRID) [PMID 27291054, 29568061, 34079125]; TCP11L1 (IntAct/BioGRID) [PMID 27291054, 29568061]; TCP11L2 (IntAct/BioGRID) [PMID 27291054, 28514442, 29568061, 33961781].
TUBA1A interacts with TECR (IntAct/BioGRID) [PMID 29568061]; TFCP2 (BioGRID) [PMID 31501420]; TFPT (BioGRID) [PMID 33961781]; THBS1 (IntAct/BioGRID) [PMID 29568061]; THBS3 (IntAct/BioGRID) [PMID 26186194, 28514442]; THTPA (BioGRID) [PMID 26186194, 33961781]; TIMM17A (IntAct/BioGRID) [PMID 21900206]; TIMM21 (IntAct/BioGRID) [PMID 29568061]; TIMM44 (IntAct/BioGRID) [PMID 29568061]; TIMM50 (IntAct/BioGRID) [PMID 27291054, 33961781]; TJP1 (IntAct) [PMID 27291054]; TK1 (IntAct/BioGRID) [PMID 21900206]; TKTL1 (IntAct/BioGRID) [PMID 28514442]; TLN1 (BioGRID) [PMID 18341635]; TMEM25 (BioGRID) [PMID 26186194]; TMEM263 (IntAct/BioGRID) [PMID 29568061]; TMEM33 (IntAct/BioGRID) [PMID 29568061]; TMEM72 (BioGRID) [PMID 33961781]; TMPRSS5 (BioGRID) [PMID 33961781]; TNFSF11 (BioGRID) [PMID 33961781]; TNFSF8 (BioGRID) [PMID 33961781]; TNPO1 (IntAct/BioGRID) [PMID 15047060, 35831314]; TOMM22 (BioGRID) [PMID 31536960]; TOMM40 (BioGRID) [PMID 31536960]; TP53 (BioGRID) [PMID 23443559].
TUBA1A interacts with TPM3 (IntAct) [PMID 27291054]; TPSB2 (IntAct/BioGRID) [PMID 28514442]; TRAC (BioGRID) [PMID 26186194]; TRAV20 (BioGRID) [PMID 33961781]; TRIM25 (IntAct) [PMID 22810585]; TRIM28 (IntAct/BioGRID) [PMID 27291054, 29955894]; TRIM32 (IntAct) [PMID 27291054]; TRIM36 (BioGRID) [PMID 34079125]; TRIM37 (BioGRID) [PMID 33194618]; TRIM58 (BioGRID) [PMID 34954155]; TRIM67 (BioGRID) [PMID 36215168]; TRIM9 (IntAct/BioGRID) [PMID 29568061]; TRMT61A (BioGRID) [PMID 33961781]; TRMU (BioGRID) [PMID 33961781]; TRPC4AP (IntAct) [PMID 27291054]; TRPV3 (IntAct) [PMID 27291054]; TSHR (BioGRID) [PMID 26186194, 33961781]; TSPYL6 (IntAct/BioGRID) [PMID 28514442]; TTC1 (IntAct/BioGRID) [PMID 25036637]; TTC4 (IntAct/BioGRID) [PMID 29568061]; TTC5 (IntAct/BioGRID) [PMID 28514442, 29568061, 33961781]; TTI1 (BioGRID) [PMID 20371770]; TTR (IntAct/BioGRID) [PMID 21900206]; TUBA1B (IntAct/BioGRID) [PMID 22939629, 28514442, 29568061, 33961781]; TUBA1C (IntAct/BioGRID) [PMID 29568061].
TUBA1A interacts with TUBA3C (IntAct/BioGRID) [PMID 26186194, 28514442, 29568061, 33961781]; TUBA3D (IntAct) [PMID 28514442]; TUBA4A (IntAct/BioGRID) [PMID 22863883, 22939629, 28514442, 29568061, 33961781]; TUBAL3 (IntAct/BioGRID) [PMID 29568061]; TUBB (IntAct/BioGRID/HPRD) [PMID 14583623, 15047060, 15121898, 22863883, 22939629, 24688049 and 4 more]; TUBB2A (IntAct/BioGRID) [PMID 22939629, 29568061, 33961781]; TUBB2B (IntAct/BioGRID) [PMID 29568061]; TUBB3 (IntAct/BioGRID) [PMID 22939629, 27291054, 28514442, 29568061, 33961781]; TUBB4B (BioGRID) [PMID 22939629, 26344197, 35271311, 35831314]; TUBB6 (IntAct/BioGRID) [PMID 22863883, 22939629, 29568061]; TUBG1 (BioGRID) [PMID 23443559]; TUBGCP2 (BioGRID) [PMID 23443559]; TUBGCP3 (BioGRID) [PMID 23443559]; TUBGCP4 (BioGRID) [PMID 23443559]; TUFM (IntAct/BioGRID) [PMID 29568061]; TXNDC15 (BioGRID) [PMID 26186194]; TXNDC9 (IntAct/BioGRID) [PMID 27291054, 28514442, 29568061, 33961781, 34079125]; TXNIP (BioGRID) [PMID 31669268]; UBAC2 (IntAct/BioGRID) [PMID 22119785]; UBB (IntAct) [PMID 15047060]; UBC (BioGRID) [PMID 22565157]; UBE2D3 (IntAct/BioGRID) [PMID 21900206]; UBL4A (BioGRID) [PMID 23246001]; UBQLN2 (BioGRID) [PMID 30442662]; UCHL1 (BioGRID) [PMID 18250096].
TUBA1A interacts with UFL1 (BioGRID) [PMID 32807901]; UNC93B1 (BioGRID) [PMID 30833792]; UPF1 (IntAct) [PMID 27291054]; UPK2 (BioGRID) [PMID 33961781]; UPK3B (BioGRID) [PMID 33961781]; UPP1 (BioGRID) [PMID 33961781]; USP15 (BioGRID) [PMID 31952546, 35831314]; USP32 (IntAct/BioGRID) [PMID 19615732]; USP37 (BioGRID) [PMID 26299517]; USP50 (IntAct/BioGRID) [PMID 19615732]; VAPB (BioGRID) [PMID 33961781]; VAV1 (IntAct/BioGRID) [PMID 8530437, 31980649]; VBP1 (IntAct/BioGRID) [PMID 27291054, 29568061, 34079125]; VCL (BioGRID) [PMID 18341635]; VCP (IntAct) [PMID 27291054]; VDAC1 (IntAct/BioGRID) [PMID 15047060, 31536960]; VDAC2 (IntAct/BioGRID) [PMID 15047060, 27291054, 31536960]; VDAC3 (IntAct/BioGRID) [PMID 15047060, 31536960]; VHL (BioGRID) [PMID 12510195, 21942715]; VIM (IntAct) [PMID 15047060]; VPS4A (IntAct) [PMID 17853893]; VSX1 (IntAct/BioGRID) [PMID 26186194, 28514442]; VWA2 (BioGRID) [PMID 33961781]; WDR59 (BioGRID) [PMID 33961781]; WDR5B (BioGRID) [PMID 33961781].
TUBA1A interacts with WDR6 (IntAct) [PMID 27291054]; WDR76 (BioGRID) [PMID 31353912]; WDR82 (IntAct) [PMID 27291054]; WDR90 (BioGRID) [PMID 33961781]; WEE2-AS1 (BioGRID) [PMID 36123327]; WFDC11 (BioGRID) [PMID 33961781]; WNT7A (IntAct/BioGRID) [PMID 28514442]; WWP2 (BioGRID) [PMID 31048545]; XRN1 (IntAct) [PMID 27291054]; YAP1 (BioGRID) [PMID 31501420]; YBX1 (IntAct) [PMID 15047060]; YME1L1 (IntAct/BioGRID) [PMID 29568061]; YWHAB (IntAct) [PMID 15324660]; YWHAE (BioGRID) [PMID 17979178]; YWHAG (IntAct) [PMID 15324660]; YWHAH (IntAct) [PMID 27291054]; YWHAQ (IntAct/BioGRID) [PMID 15161933, 27291054]; YWHAZ (IntAct) [PMID 15324660, 27291054]; ZAP70 (BioGRID) [PMID 8530437]; ZC2HC1A (IntAct/BioGRID) [PMID 27291054, 29568061, 34079125]; ZC2HC1B (BioGRID) [PMID 33961781]; ZMYND19 (BioGRID) [PMID 16039987]; ZNF146 (IntAct/BioGRID) [PMID 29568061]; ZNF281 (IntAct) [PMID 27291054]; ZNF44 (BioGRID) [PMID 33961781].
TUBA1A interacts with ZNF695 (IntAct/BioGRID) [PMID 28514442]; ZNG1A (BioGRID) [PMID 26186194]; ZRANB1 (BioGRID) [PMID 35944360]; ZUP1 (BioGRID) [PMID 29563501].
TUBA1A is in a complex with ACTA2 (CORUM) [PMID 12777385]; ACTG2 (CORUM) [PMID 12777385]; APC (CORUM) [PMID 17126424]; BRIX1 (CORUM) [PMID 12777385]; C1QBP (CORUM) [PMID 14583623]; DDX21 (CORUM) [PMID 12777385]; DHX9 (CORUM) [PMID 12777385]; EBNA1BP2 (CORUM) [PMID 12777385]; EEF1A1 (CORUM) [PMID 12777385]; EEF2 (CORUM) [PMID 12777385]; FBL (CORUM) [PMID 12777385, 14583623]; GNL3 (CORUM) [PMID 12777385]; H1-10 (CORUM) [PMID 12777385]; H1-3 (CORUM) [PMID 12777385]; H2BC14 (CORUM) [PMID 12777385]; HNRNPA1 (CORUM) [PMID 12777385]; HNRNPM (CORUM) [PMID 12777385]; HNRNPU (CORUM) [PMID 12777385]; IGF2BP1 (CORUM) [PMID 12777385]; ILF2 (CORUM) [PMID 12777385]; ILF3 (CORUM) [PMID 12777385]; IQGAP1 (CORUM) [PMID 17126424]; LUC7L2 (CORUM) [PMID 12777385]; LYAR (CORUM) [PMID 12777385]; MYBBP1A (CORUM) [PMID 12777385].
TUBA1A is in a complex with NAP1L1 (CORUM) [PMID 12777385]; NCL (CORUM) [PMID 12777385]; NOLC1 (CORUM) [PMID 12777385]; NOP56 (CORUM) [PMID 12777385]; NOP58 (CORUM) [PMID 12777385]; NPM1 (CORUM) [PMID 12777385]; PRMT1 (CORUM) [PMID 14583623]; PRMT5 (CORUM) [PMID 14583623]; PWP1 (CORUM) [PMID 12777385]; RBM28 (CORUM) [PMID 12777385]; RPL10 (CORUM) [PMID 12777385]; RPL10A (CORUM) [PMID 12777385]; RPL11 (CORUM) [PMID 12777385]; RPL12 (CORUM) [PMID 12777385]; RPL13 (CORUM) [PMID 12777385]; RPL13A (CORUM) [PMID 12777385]; RPL14 (CORUM) [PMID 12777385]; RPL15 (CORUM) [PMID 12777385]; RPL17 (CORUM) [PMID 12777385]; RPL18 (CORUM) [PMID 12777385]; RPL18A (CORUM) [PMID 12777385]; RPL19 (CORUM) [PMID 12777385]; RPL21 (CORUM) [PMID 12777385]; RPL22 (CORUM) [PMID 12777385]; RPL23 (CORUM) [PMID 12777385].
TUBA1A is in a complex with RPL23A (CORUM) [PMID 12777385]; RPL24 (CORUM) [PMID 12777385]; RPL26 (CORUM) [PMID 12777385]; RPL27 (CORUM) [PMID 12777385]; RPL27A (CORUM) [PMID 12777385]; RPL28 (CORUM) [PMID 12777385]; RPL29 (CORUM) [PMID 12777385]; RPL3 (CORUM) [PMID 12777385]; RPL30 (CORUM) [PMID 12777385]; RPL31 (CORUM) [PMID 12777385]; RPL32 (CORUM) [PMID 12777385]; RPL35 (CORUM) [PMID 12777385]; RPL35A (CORUM) [PMID 12777385]; RPL36 (CORUM) [PMID 12777385]; RPL36A (CORUM) [PMID 12777385]; RPL37A (CORUM) [PMID 12777385]; RPL39 (CORUM) [PMID 12777385]; RPL4 (CORUM) [PMID 12777385]; RPL5 (CORUM) [PMID 12777385]; RPL6 (CORUM) [PMID 12777385]; RPL7 (CORUM) [PMID 12777385]; RPL7A (CORUM) [PMID 12777385]; RPL8 (CORUM) [PMID 12777385]; RPL9 (CORUM) [PMID 12777385]; RPL9P7 (CORUM) [PMID 12777385].
TUBA1A is in a complex with RPL9P8 (CORUM) [PMID 12777385]; RPLP0 (CORUM) [PMID 12777385]; RPLP1 (CORUM) [PMID 12777385]; RPLP2 (CORUM) [PMID 12777385]; RPS11 (CORUM) [PMID 12777385]; RPS12 (CORUM) [PMID 12777385]; RPS13 (CORUM) [PMID 12777385]; RPS14 (CORUM) [PMID 12777385]; RPS15 (CORUM) [PMID 12777385]; RPS15A (CORUM) [PMID 12777385]; RPS16 (CORUM) [PMID 12777385]; RPS17 (CORUM) [PMID 12777385]; RPS18 (CORUM) [PMID 12777385]; RPS2 (CORUM) [PMID 12777385]; RPS23 (CORUM) [PMID 12777385]; RPS24 (CORUM) [PMID 12777385]; RPS29 (CORUM) [PMID 12777385]; RPS3A (CORUM) [PMID 12777385]; RPS6 (CORUM) [PMID 12777385]; RPS7 (CORUM) [PMID 12777385]; RPS8 (CORUM) [PMID 12777385]; RPS9 (CORUM) [PMID 12777385]; RSL1D1 (CORUM) [PMID 12777385]; SCYL2 (CORUM) [PMID 12777385]; SLC25A5 (CORUM) [PMID 12777385].
TUBA1A is in a complex with SNU13 (CORUM) [PMID 12777385]; SRP14 (CORUM) [PMID 12777385]; SRPK1 (CORUM) [PMID 12777385]; TBCB (CORUM) [PMID 28126905]; TBCD (CORUM) [PMID 28126905]; TBCE (CORUM) [PMID 28126905]; TCOF1 (CORUM) [PMID 12777385]; TOP1 (CORUM) [PMID 12777385]; TUBB (CORUM) [PMID 28126905]; TUBB1 (CORUM) [PMID 12777385, 14583623]; TUBG1 (CORUM) [PMID 17126424]; TUFM (CORUM) [PMID 12777385]; U2AF1 (CORUM) [PMID 12777385]; U2AF2 (CORUM) [PMID 12777385]; YBX1 (CORUM) [PMID 12777385].